HT-29
Homo sapiens, Enrichr library DepMap WG CRISPR Screens Broad CellLines 2019

Set type: genes whose CRISPR knockout reduces the fitness of a cancer cell line
Resource: https://depmap.org/

Genes (391):
CXCL1, ZNF506, DROSHA, COX18, STT3A, CAMLG, H1-4, CAD, TOX4, MRPS28, CABIN1, KBTBD2, TM2D2, CYB5R4, MAP2K1, FECH, SREBF1, CDH1, GATA6, TBP, CRAMP1, TMEM70, SOX9, ATP5PF, COX11,
STXBP3, MSL1, DNAJA1, YPEL1, PDE12, TMED10, MATR3, ATP5PO, HYCC2, SMARCA5, SLC1A5, SLC25A28, HAX1, RPUSD4, ADNP, HSPA13, MRPL24, RBM34, NPM3, HAPLN4, CTBP2, CCDC25, RBSN, CDC50A, SLBP,
EFR3A, OSBPL9, STT3B, IRS2, MATK, MMP28, NDUFB7, AKIRIN1, NUP50, B4GALT3, ARF1, VPS54, OST4, SLC20A1, UMPS, SERF2, KRTAP5-9, SLC2A1, ANKRD17, CEP68, PAICS, AXIN2, UFSP2, HS6ST1, DHX30,
WDR86, RBM47, UAP1, SNRPB2, CTNNB1, CD1D, AP3B1, DNAJB12, TRIB1, KIFC1, THAP7, MYB, CORO6, MTG1, SIVA1, KRTCAP2, OR8A1, LINC02875, DMKN, MRPS2, POLG, ASPM, CCDC78, ODR4, DNAJB11,
ZNF335, NCOA4, GTF3C3, UBE2J2, TUSC2, RBX1, SYPL2, MGAT1, APC, FLII, H2BC12, FOXA1, CLCC1, GNPNAT1, KIF2C, NFYA, PYURF, MBD3L2, ATG9A, IGF1R, FCGR1BP, TTC7A, ADAT3, UBE2S, OR1E2,
CDK5RAP2, MRPL47, TMEM201, UBE2Z, STAMBP, HES1, BRAF, INO80B, EHBP1L1, SLC39A10, CDK4, ACTR3, USE1, CAB39, SAFB, RB1CC1, MAPK6, RRAGC, KRT17, CEP152, NARS2, NDUFB3, RXRA, DERL2, MED24,
DDX39B, SYNPO2L, ELOF1, SHC1, PTMA, TRMT61A, ATP5F1A, KIF20A, YAP1, HNRNPUL2, ACACA, LIN52, STX4, DPH1, DET1, PIK3CA, TENT4B, GATC, GRHL2, MED16, GFPT1, CHRND, RSAD1, ATP5MG, BAZ1B,
NUFIP1, MTX2, LUC7L2, DPPA5, PMM2, H4C12, ELAVL1, SOS1, TRIT1, AHCYL1, DMRTA2, MBTD1, ILK, FERMT1, TMEM97, TWF1, ARHGAP23, XYLT2, CCDC106, NSRP1, YME1L1, COP1, ZDHHC16, CCDC12, NDUFA5,
CTAGE9, C1orf74, DDX28, PIGH, MTRF1L, TEAD4, GPR61, GAMT, CS, LCN10, EML2-AS1, EPC2, PA2G4, VPS16, SAMD4B, GPATCH1, MAEA, RAB3A, TMEM242, SFTPB, DNAJB6, MRPL48, TRNAU1AP, KIFBP, ADSS2,
RAC3, UBE2C, COA5, MINDY2, TM2D3, TUBB4B, NSUN4, SAP130, CTU1, SRRD, GTF2H2, FASN, ITGAV, TREML2, TRIM37, NDUFB9, MBD3, AP1G1, NUP37, TIPRL, ATXN7L3, TMEM41B, H2AC18, KHDRBS1, MRPS18C,
PIGS, FDX2, OXA1L, KCTD10, ATP5PB, HRAS, CCNC, RNF139, MRPL37, HNRNPA0, BRAT1, DPH5, HEATR3, SCAF8, ATP2B1, MOK, C8orf76, FDX1, PPME1, MRPL30, VPS39, HK2, GPHRA, TAF6L, HNRNPA2B1,
ABCG1, AP1G2, H2BC21, ACLY, NIPBL, WARS2, PRAMEF17, MED23, SH3GL3, HSD17B4, TRMT10C, ANKRD31, DPH2, MRPL22, YJEFN3, CCDC51, UCHL5, FBXW11, PIAS1, USP19, DCPS, EXOC2, TADA2B, OGFR, ANKRD11,
ARID3A, AAAS, MOGS, CEP97, ASH2L, UXS1, RASL10A, IPO5, DPY30, KLF7, MON2, GTPBP10, EP300, WDR59, CD2BP2, MRPL44, JTB, LGALS9B, MARCHF5, GATAD2A, PXN, PF4, ARPC2, DDTL, CEP55,
REXO2, TSC22D2, ERBB2, TGFBRAP1, MT2A, RAB10, TAF1A, ITGB5, EIPR1, MTERF4, CIT, SAMD12, FMO1, VPS72, KLF5, DPM3, IGSF3, RPIA, MTCH2, CKAP2L, TOMM70, MEN1, JUP, C8orf33, LIMS1,
CCDC137, UCN, TAF13, CNPY2, COPS9, GTF2F1, VDAC1, ATP6V0D1, FTH1, ALX3, C19orf25, MRPL46, NDUFAF7, PRPF39, EPC1, PFAS, PTDSS1, TUBD1, WBP1L, NFE2L2, ADAR, MED31, RDH10, ZBTB7A, ARHGEF7,
VPS45, ATG10, RBM4, YWHAZ, GPR45, TCF7L2, SCRN2, LTB4R2, MPHOSPH6, PGPEP1, HNF1B, TADA1, ARMC5, CSDE1, MRPL23, RREB1
